# regulation of calcium-dependent activation of synaptic vesicle fusion

Organism: Gallus gallus
Source: Gene Ontology annotations
Aspect: biological process
Evidence codes: IBA biological aspect of ancestor

Any process that modulates the frequency, rate or extent of calcium-dependent activation of synaptic vesicle fusion.

Genes annotated directly (1):
- RIMBP2 (RIMS binding protein 2): involved in, IBA

Identifier: GO:0150037
Parent terms: is a regulation of synaptic vesicle fusion to presynaptic active zone membrane
Regulates: regulates calcium-dependent activation of synaptic vesicle fusion
